Gene set: RCOR3
Species: Homo sapiens
Database: Harmonizome dataset ChEA Transcription Factor Targets
Description: REST corepressor 3.  (NCBI Entrez Gene Database, 55758)
Link: http://www.ncbi.nlm.nih.gov/gene/55758
Set type: transcription factor
Association: target gene-transcription factor associations from low-throughput or high-throughput transcription factor functional studies
Measurement: association by data aggregation

Genes (2585):
EPHB2, SOX5, GPR37L1, CAPN11, ZMAT3, CBX6, LY6K, INHBB, SEC14L2, TMEM126A, HS2ST1, RAB11A, FABP6, TBC1D5, KLHL8, IGSF10, C18orf54, HNF4G, CACNA1A, BCL3, DYNC1I1, SYDE2, COPS6, TBL1XR1, TESC,
CCDC63, PGS1, GNB4, SCHIP1, YDJC, RNF34, CSNK2A1, BCAN, FABP3, NEFL, ARC, AJAP1, TMEM132C, GAD1, SIDT1, ZNF169, DDR1, BICDL2, VGF, F2R, TWSG1, ARMC12, SORBS1, SEC14L3, PHC1,
HPCA, MKLN1, CDK4, TAC4, CCDC167, EFNB3, EDNRB, MNT, ASF1B, ERRFI1, SYPL1, KREMEN1, NR1D1, MAD2L1BP, SMPD4, CCSAP, EPHA10, IL9R, TERB2, RABGGTA, MLLT6, CLDN5, EMP3, RBM19, ENHO,
CEP78, ARMH4, TULP1, COQ5, SRM, CACNG5, MMP24, UMODL1, EIF5A2, TTYH2, NR2E1, ENAH, TRIM17, PVT1, PCNX1, RNPEPL1, TLE3, PNOC, UGGT2, SAP25, FAM151A, BBS1, BEST2, TXN2, NFKBIA,
TMEM232, VWF, MIR598, RAB39B, MIR31, SLC26A7, MORN1, ARID5B, SPSB1, POLR1B, BCL11A, NFATC2, RTN2, NUAK2, ARHGAP24, ARL10, NLRP6, FOXP4, UCK2, CCDC162P, MRPL44, TPRG1L, GUCY2EP, NOSIP, FXN,
ACER2, TSPYL1, MRPS18C, EMB, CTNNBL1, ZFAT, TBC1D1, C17orf100, LMNB1, CTBP2, KCMF1, TTC9B, WEE1, HNRNPA3, TP53I11, CRYBA2, EXTL1, ZNF519, MTSS1, TNFRSF19, CCDC54, GPRC5A, NEUROD1, SYTL1, TUBB3,
CEP20, MOB1B, RIOK2, MOG, ACACB, SHROOM3, RIMS3, R3HDM4, SCRT1, BTBD9, STX2, ATP2B2, PRKRIP1, MTCL1, TLR2, SMYD1, DENND1B, NRXN1, MORC1, HSD17B6, CGRRF1, NATD1, DNAJB9, SNRNP200, PIGH,
FRAT1, WNT10A, SPIRE1, FAM171A2, RNMT, PZP, MED23, MTDH, UPK3B, KLHDC7A, VTCN1, PIGM, CIITA, PLOD3, FAM43A, EEF1AKMT1, SMURF1, RBPJ, COXFA4L3, ACTN2, CABP7, TMEM132B, VIM, SOWAHA, FIGNL2,
H2BC15, SOWAHB, C19orf12, CPNE4, TUFM, SGSM1, CLDN14, RELB, CCDC28B, ARRDC5, SLC38A9, KCNS2, CHD5, SAP130, PRDX5, STN1, AFG2A, CRTAC1, HTR7, DDHD1, YY1, PIM1, NUP160, STK32C, DLGAP3,
PAH, HAAO, MGAT5B, TBCD, RND1, CTC1, OR4D1, NEFM, DLGAP2, ZBTB24, CSF2RA, SLC2A9, PAPOLA, GLRA3, NEK8, HES3, TGFB2, MYT1L, LASP1, PHACTR4, MBP, MYCN, NIPBL, LOC730159, GLI2,
TIMM21, SMIM12, GALNT1, TSPAN15, RASSF3, SVIL, ELP4, NXPH2, RPS14, GLT1D1, FAM25C, IGSF21, PRR5, ITGB3, TMEM64, COPS7B, DIDO1, VRK1, PARP1, TMCO1, MEIS3, EFR3B, CD83, CHGA, PEBP1,
CACNA1E, ADRA2A, BARHL1, BCDIN3D, ZNRF4, CHL1, AANAT, MYO1B, THOC5, CTXN2, HSPG2, ING4, GIT1, TRIM52, MIR582, BBX, STRIP2, ARL3, OLFM3, R3HCC1L, DCHS1, TOP1, DYRK1A, HEG1, APC,
UBALD2, PRDM11, ERI3, PTPRD, CYRIA, SYNDIG1L, KDM7A, TMEM86B, MANSC1, KATNA1, UBE2QL1, ASIC1, VSTM2L, ZKSCAN2, TMEM131, TLE5, SPRY2, GAL3ST3, HAPLN3, CFAP206, SLC25A31, ARAP3, UFSP2, ALDOA, UPP2,
MFAP1, SMOC1, RCC2, STUM, LDLRAD3, TMEM198, RPS6KA1, ACTB, RAB37, MAFK, ALB, RIPPLY3, SCAMP5, SYNGR4, TCERG1L, COL16A1, PBX3, BACH1, GALR1, ALK, NAAA, IL6R, FAM178B, GPHN, CASR,
RAB14, FGF19, KCND3, ALPL, C17orf67, SP3, OPA1, MIR9-1, TP53RK, SLC35C1, GPR179, IGF2BP1, DIRAS1, B3GLCT, SLC6A6, NEUROD2, ATL1, SUN5, NEMP1, FITM2, CERS2, CLK2, DOCK9, KMT5B, LHFPL7,
TEX2, B3GNT6, IPMK, HERC1, ACTN1, LRRTM3, ATP5PD, TBC1D15, SYK, RILP, MIR30B, NNAT, ST8SIA3, DDIT4, RAB11FIP3, CRYBA1, TMEM50B, HEBP2, FERMT2, TESK2, AMPD3, BCL2L11, CEP57L1, INTU, MEX3D,
SLC25A26, SLAMF9, CDCA8, GJA10, HEATR1, RAB2A, GIP, LIG1, LOC101928991, UVSSA, NTSR2, APAF1, RETREG1, VGLL3, CGA, ANXA4, BSN, CTBP1, DAZL, TMEM126B, MYH14, VPS33A, NDUFS1, TCP11, IP6K3,
KLHDC8A, NOCT, PHETA1, SLC38A2, WNT6, PIGL, CHCHD3, CHRAC1, SIT1, LRRC61, CDR2L, NCMAP, PTPN20, GALM, PLEKHF2, LRRC52, ENTREP2, TUBGCP3, ASIC2, CHURC1, L1TD1, RIMBP2, KCNN3, ERICH1, GALNT10,
CACNB3, ATXN2, SAYSD1, RAB12, MAPK8IP1, DNAJC5, NFIC, ZMYND8, GPD2, KCNJ15, CDC42EP1, RYBP, LIF, SPMIP8, EDN1, PAX2, COL11A2, ZNF616, MIR137, CIMAP1C, HASPIN, NRROS, SHOX2, GSC, SLAIN2,
CASTOR2, SLC34A3, KCTD20, ACBD6, TMED2, ZMAT4, CPLANE2, LIN28A, ADGRL1, NECTIN2, ELAVL2, ENDOV, MALT1, SPTSSA, TEX264, RHCG, SULT6B1, FAM241B, RASL11A, CABP1, TMEM121, DNASE1, ACCSL, GRHL3, NPPB,
KLF12, ALKBH5, RHBDD2, SLC25A3, DNAAF5, TRIP12, PLAU, KLHL3, LRIG1, LBP, ZNRF2, TULP4, FAM3C, CTSD, C9orf50, C1R, NFKB2, DLX3, HEXB, LIFR, PIGN, MOV10L1, HSD17B14, SLC5A11, TATDN2,
LY6E, LDHD, EPCIP, INPP5A, FGF17, TBC1D32, SLC19A1, ZNF746, FAHD2A, SLC29A1, SLC35G1, DNAJC12, SRRM1, GRM4, CDS2, H1-0, IGF2BP2, TMPRSS6, SLC24A5, POFUT3, SYNC, MLXIP, THY1, UNC5D, SELENON,
BRINP2, VRTN, FKBP5, MICU1, DNAI7, NTNG1, CEP170, USP6NL, MRPL32, RNF17, CAMKMT, SLC7A14, NAP1L5, ABHD17A, POU3F1, KIAA1755, PLEKHG5, TNFRSF21, MAPK9, GRIA1, RPS10, PALM3, CAPZA3, SLC24A2, FZD2,
SOAT2, B4GALNT2, CACNA1H, DRAXIN, PPP2R2C, BTN2A2, CPNE8, CLPTM1, CCDC57, GPR61, TTC29, LHX5, LTBP4, HTR1F, RPL18, SOCS3, GAA, RPP38, ADAM7, MRM1, DUSP3, SLC6A5, KCNN1, EPHX3, SLC61A1,
HDAC2, SZRD1, STX1A, NRSN2, EXOC6B, ARHGEF28, CALM1, VDAC2, PITPNC1, PRKCB, FOXK1, SLC34A1, NAPRT, NFATC4, DHDH, KLHL25, ATP2A2, USP33, CREB3L2, RDH13, ACOT6, NCAN, MAPKAPK5, PTGIS, LRFN3,
EPC2, CNN3, SCN10A, ATP23, CLIP2, DDC, TSACC, SLC16A3, CASZ1, PDE8A, ZCCHC7, CPLX2, INTS13, THRA, PODXL, DNAH10, CATSPERG, P3H4, SLC38A1, SETMAR, MIR346, SNORD58B, DLG1, INA, ZNF354C,
TTC22, SNX9, NUDT1, SOD3, TCFL5, PHOSPHO2, FSCN1, GOT1, PAPLN, VTN, GRID2IP, PINK1, NCS1, CHRD, GPR141, RAP1B, WWP2, ABHD17C, CNOT4, GRIN2A, CDK5R2, TCIM, RHPN2, MYB, SEC14L4,
ZNF787, KSR2, OGDHL, THTPA, EPHA8, MAP4K4, OTOG, MRPS31, SPSB4, TMX1, PDPN, H1-2, PECAM1, PAGR1, ST8SIA4, MYO18A, SYT1, FOXO3, HMBOX1, RNF44, LRRN2, ZNF407, HTR3A, FAM114A2, PAK1,
MZT2A, CSRP1, TRPM3, EYA2, ADAD2, MIDN, HSPB1, TXNRD3, CA14, RPS16, EIF2D, DAB1, CKAP2L, MAN1C1, JOSD1, ARHGEF10L, TUT7, PIK3R2, DUSP1, MAFF, SLC7A1, GRK3, SRD5A1, GFOD1, MYO1E,
PLD1, MN1, GXYLT2, PPID, PPP1R12C, TTC23, POLR2J, PEX14, MYL10, RRP1B, MTCH1, SLC8A3, MIR2861, STK32B, RRS1, POU4F3, COX19, TSC22D1, MXD3, MLXIPL, CYB5R1, RAB3GAP2, FLRT1, AKIP1, RNF168,
IL31RA, COL4A1, KALRN, POU5F1, PSD4, NAB2, KLHL7, CYLD, IGSF8, RAB21, AKAIN1, HTR5A, ZNF565, GRIP1, PSMD9, PMP22, NPTXR, ANKRD45, FRMD4A, EDN2, SLC7A7, ZNF286A, IHH, RTN4, PREX2,
USP30, PPP1R14A, UBXN1, MB21D2, TRIM44, HMG20B, C5orf52, GOLM2, BDH1, BLVRB, PPP1R13L, UNC5CL, CRHR2, PGF, C9orf72, SPPL2A, DNAJC24, ITGB6, RRAGD, PRR14, SERP2, KCTD6, RD3, ANK1, CREBBP,
KAT2B, AGPAT5, APOL6, GLRX5, PAX5, GRIFIN, ZNF639, OLFM4, NEUROG3, NPC1L1, CDH26, STRAP, STING1, SOCS2, NCAPD2, RAP1GAP, RASGRP1, SEPTIN9, SNX16, CHMP6, LGI2, SH3PXD2B, INTS12, SHPRH, CARMIL1,
DLG5, NPTX2, AMPH, ARRB1, PSEN2, ATP5MC1, NMUR2, PAX8, FAM53B, SPPL2C, SASH1, SCN8A, EPB41L1, CDX1, MPPED1, C11orf24, CDK15, ACER1, NUDT5, PXK, SSC5D, MIR29A, MIR760, NARF, ADGRB1,
MKX, DRD2, NRG2, TEPSIN, SLC2A3, BBS10, POMT1, PARD6B, ANG, PTP4A1, SP110, YARS1, CDX2, MANBA, FIZ1, PRR19, SOX18, GBX1, SPRED3, PRORP, ACE, SCD, MYO18B, BEGAIN, MAP3K21,
MIR33A, TRA2B, NACC2, PPM1F, RAB42, FZD10, SPATA32, SAMM50, XKR4, ABLIM1, SLC46A3, KANK1, GPA33, DOC2B, HES2, SNORA47, JAKMIP1, ALOX5AP, HSP90AA1, CYB5A, MEG3, RNF125, TPO, CELSR2, ASB1,
LRRFIP1, WDR11, CALB1, RELN, MMRN2, ACTG1, RIN1, SACS, BDKRB2, ANAPC5, STMND1, DACT3, LINGO2, TCTN2, SETX, TK1, WNT2B, LRAT, PGGHG, ZNF512B, CLDN3, C2CD5, MARVELD1, QSOX2, NDUFB5,
SIPA1L3, PKDCC, SLMAP, ASNS, SLC33A2, ARRDC3, SELENOM, PRELID3B, TMCC3, FBXO45, MAP4K3, TAS1R3, ACBD4, XPA, SLC22A12, MIR802, SELENOW, FGR, WNT7B, PLEKHH2, YEATS4, C22orf23, DPM1, EEF2KMT, STX11,
MEF2D, ZNF251, TRIM62, SRL, PSD2, NUDT19, SOST, TSHZ2, GLO1, B4GALNT3, AZIN2, CYP46A1, SRP9, DBX2, RBFOX2, RASGRP3, TTC39A, H4C2, FAM227A, UBR7, ZC3H15, CCDC6, CERCAM, FBXL16, MAN2B2,
CDK11B, STAC2, GET1, SLC47A1, MAB21L2, NANOG, CBLC, ARL6IP6, PRDM16, DYNC2LI1, PLPP4, NOTUM, SHQ1, PDZRN3, C11orf86, DCAF4, ASL, CAPN13, CFAP45, ADIPOQ, HSPB9, FES, PPP1R18, SRRM4, RUBCN,
XPO1, MACROH2A2, SLC17A5, MINDY3, DNAJC6, RGCC, FGF5, ZNF91, RAB3IP, TERC, NOVA2, PLEKHG1, PPP1R1B, CTIF, FOXL3-OT1, KNL1, GDAP1L1, STMN3, TRIM50, PPP1R26, CHST1, TMED9, CHRM4, ADGRA1, KLF13,
UNC5A, NRXN2, SLC2A8, GNA15, MRPL12, ZNF790, PRDM5, B4GALNT1, CAPRIN1, PEG10, LAPTM5, PI4K2B, CIMIP5, URI1, SERINC2, SLC12A5, AFF1, KCNMB2, RPS19BP1, LGALS12, CEP70, NRXN3, NRF1, CMKLR1, FCGR1A,
TAF1B, SIRT4, OSCAR, ELAPOR1, DEFB128, CACNG3, COL13A1, SLC2A1, DMRTA2, KRT14, POLR3E, CAMKK2, MSL3B, CD300LF, TADA1, SSBP3, CD9, FOXJ3, KLC1, SSBP4, TGIF1, LRP1, MCM10, SMARCD1, MIR212,
RPS17, FZD5, TRIM31, OPTC, KCTD5, CBLN4, CNGA3, SIK1, CBR3, SSC4D, NFAM1, METAP1D, MESP1, PPM1E, RNF144B, RHD, CLVS2, EPHA2, MANEAL, TRH, MAP3K2, KCNC3, PTOV1, MIR129-1, LGR5,
ID3, HEATR5A, DMRT1, IER3IP1, C1QL2, DHDDS, PPP6C, RELL2, MDFI, CPSF6, LRRC30, SPATA2, GNAI1, PPP1CB, PPP2R5C, AFG1L, MLANA, FCHO1, TRIM7, MYO1A, FGF9, SLC6A11, STON2, BCAP29, ZNF281,
FAM161A, PTGES2, RAD21L1, AEBP2, PTPRN2, CRLF2, RBKS, NIF3L1, TEKT2, D2HGDH, CHMP4C, IFNK, RABEP2, SCG3, PPIF, RPS29, COL18A1, CLPS, YWHAQ, TPD52L3, TBKBP1, RSPH1, ZYG11B, FICD, TCEA3,
CCER2, TRMT44, SYT15, ARK2N, DIAPH1, PABPC1, POU2F2, CCDC158, ATP6V1B1, H2AZ2, ZNF213, KPNB1, ZDBF2, CEP131, CPT1A, SIAH2, SFSWAP, TAFA5, CCR7, RPA2, CCDC73, OTUD7B, RAB11FIP4, CPM, KL,
UNC5B, H1-3, SH3BGRL3, GAN, WDR38, ETV4, MIR339, ZCCHC3, BHLHA9, PWWP2A, VRK3, PTPRJ, EFCAB6, TINF2, RIOK1, NAV1, POLR1HASP, HIC1, SNORD12, UCN, PRKCI, RBM45, GSX1, CDKL2, PTPRU,
TMEM145, VDAC1, ADAM24P, PPP1CC, PLA2G2E, IDE, ANO6, RESP18, RALGPS1, PIAS2, DPP6, CADM3, GLRA1, NPDC1, SAP30L, LEMD2, ZFP82, ELP6, H2BC9, WAPL, MMS22L, CPN2, SWSAP1, STAT5A, KYNU,
ZBTB10, TCHP, C17orf75, RTKN2, PRRC2B, PTP4A2, RFXANK, TTYH1, ANGPT4, PTGDR, ARHGAP5, MYO1D, EVX2, TSEN54, CDK1, OTOP3, IQSEC1, SNORA31, IL5, SLC25A22, CENPA, RAD23B, GPATCH3, ZFP64, SYMPK,
MAP1LC3A, C20orf96, ATP6V1H, CCNL1, RSPH14, ESRRB, SNRPF, RPH3A, TTLL11, RPRML, RNF19B, PTCHD3, OTULINL, SGPP1, FAM53A, TNFRSF1B, CD244, THOC1, MEIOC, MIR365B, JARID2, NDUFA6, PLXDC2, HECW1, C4A,
SORCS3, LMO7, TAF8, SH3RF3, NUMBL, UBB, PROM2, SMIM8, MRPS6, ZNF385B, PDE4A, ECE1, TIGAR, CHN2, PMAIP1, CCDC25, TAMALIN, MATN2, ACTR2, CHST8, NMS, ZNF518A, KCNH2, LCK, ZNF689,
EPHX1, EEF1A2, PDYN, PRRT3, PNP, STARD10, SLC22A16, H4C8, HAPSTR1, PATZ1, ACRV1, ISG20L2, FBRSL1, CDSN, CIDEA, GYG1, VWA8, ATP6V0A2, C1orf174, LURAP1L, RFC2, RACK1, CDH4, EXOC3L1, TCL1A,
ANKS1B, POU2F1, C2orf42, RTP1, MATN1, SYT2, P4HA1, MBD4, SNX10, H2AZ1, GALNT9, CLMN, GAD2, SKI, SRGAP3, P2RX6, SCUBE3, SNHG10, PDIK1L, DLC1, MYO10, MTRFR, CACNA1I, ASIC4, FSTL5,
DNAJB12, SCUBE1, TIAM1, SPHK1, MBOAT1, TFB2M, SP7, BOD1, SEMA5B, CD8A, NIPAL4, CRHR1, FSAF1, ALDH7A1, ARHGEF19, SERPINI1, PIRT, IRF2BPL, HCN2, NPAS1, NDUFB8, MTCL3, TSPAN5, HM13, PMEPA1,
EEIG1, RRN3, EPHX2, NXPH1, UBAC2, SLC17A9, ZBTB7C, ATG2A, SLC29A4, RYR1, FBXL7, RABIF, USP24, KIAA0232, SHF, RBPMS, UTF1, ABTB3, DTX4, SLC15A4, LRRC4C, MIAT, SLC31A2, PRDM2, PDE2A,
H2BP2, TMEM134, FANK1, LAMC1, PHYHIPL, CPNE9, SCD5, ANGPTL7, MCUR1, WDR20, FIS1, SCARB1, ABCB4, ABCA4, TNRC6B, BZW1, TSNAXIP1, PCBP1, AUTS2, PCDHB1, METTL6, HNRNPLL, PPFIBP2, ZNF326, AGTPBP1,
ATXN1, TMEM63B, SLC26A10P, POMC, SLCO1C1, TRMO, GRHPR, NCF1, PHF20, H4C4, TMEM150C, NGDN, DIRAS2, SNORA17A, HPDL, FOXI3, RHOF, TMEM200C, EID3, RNF223, GORASP2, YPEL5, MXD1, DHX35, DGAT2,
ZDHHC11, SLC25A33, HDGF, ZRSR2P1, ID2, LRRC27, CPT1B, PPIL1, MPIG6B, SST, ZC3H14, TMEM212, TMEM253, RPS24, FGFR4, DSG3, XYLT1, NIPSNAP1, RHBDL3, CCDC110, FBXO27, SHANK2, LMO1, KRAS, NGFR,
YWHAH, GMPS, HPS6, RFNG, FGF14, VWC2L, PTPRN, TXNL1, RRM2B, RFX2, MOS, HYCC1, GPATCH2L, HELB, ZBTB6, PCDH1, SLC23A2, SULF1, APOB, IGF1R, H4C6, LY86, OTUD1, HELZ, TRAPPC1,
ROMO1, PLEKHF1, RXRA, KCNH3, MTUS2, AACS, GSTZ1, PARP10, SLC35D1, NAV2, PDCD2L, ZNF274, SOX30, SKAP1, H2AB1, SNX24, ZMYM2, CCDC174, SPDEF, MYL2, MADCAM1, QPRT, EIF4H, LHFPL3, WDR5,
CCND3, ESM1, WIPF1, MSMB, IKZF2, DBX1, COPS7A, NSD1, AGO4, AKR1B10, CHRNA1, BIRC3, CRY1, MSI2, CENPF, RNF32, SPTBN4, LOXL4, TRIO, COLQ, MC3R, LAG3, CHD9, SHFL, MIR23B,
ZC3H13, FRA10AC1, EIF2AK4, SLCO2B1, PCBP3, VANGL1, POLR3H, PAG1, TENM2, WDR73, PAXIP1, RAPGEF1, ARHGEF38, CBLL1, TRIM56, TCF15, ARHGAP11A, PRDM14, PDK4, NAP1L1, PCIF1, VEGFA, PDCD6IP, MATN4, DERL3,
AHDC1, GDF15, RGR, REST, CYB5R4, CCL26, SPOCK2, IFI27L1, SYT6, EXD1, TPP2, SPRY4, SBK1, MIR218-2, CREB3L1, GAPT, SERPINF2, PEX5L, BMAL1, NSMCE3, ARL15, ARMH3, BAIAP2, RNF2, SLC17A7,
TRPC7, NTRK2, KIF22, TSR3, ZNF740, ZNF335, VTI1A, INSL3, GTF3C4, SOX14, TFAP2C, RBMXL2, GLTPD2, USP22, SLC16A14, LIMK2, NCBP2, ICA1L, LRP11, HMOX2, EIF4G1, LSM6, RANBP3L, ASRGL1, TNS2,
ILDR2, LHX2, RPP25, KLF3, POU3F2, DRGX, ADAM12, SACK1D, SSTR5, LAMP5, GNG2, CCDC90B, SNCA, TFAP4, CPZ, ADRB3, GJA1, FBXL18, PHF2, VIT, POP5, ANKRD52, OTUD4, KYAT3, ZBTB18,
WDHD1, TSEN2, H3-3A, ITPK1, VPS13B, CRMP1, FIGLA, FAM163A, PARP9, RNF41, EPOP, FRRS1L, TBX21, HHAT, ZNF628, CALN1, NRG3, CAVIN4, GABBR1, FAM78B, GPRC5B, CDH10, FAM219A, KLHL29, HMGB4,
TRIM24, TMEM151A, DNMBP, PCBD1, CALD1, COL5A1, CACNG1, WASF1, ZNF518B, KMT2E, TRIM27, MAP9, BHLHE23, CD300E, DYSF, KIF5B, RHBG, GET4, WASF2, GRAP2, FOSB, PISD, L1CAM, PHKG1, TMEM163,
KLHL42, N4BP1, OVOL1, TMEM191C, SALL3, FGD2, MRPS33, MKRN1, RRP1, RIMS2, ANGPTL6, DRD3, GLI1, TCAM1P, SEMA3D, MIR139, ABCD4, AURKAIP1, NRCAM, ABCC4, NEURL1, ANKRD33, STAT4, GPR180, IFNAR2,
VPS16, MIR9-3, SEPTIN8, AARS2, SUN1, FBXO46, DPPA3, TNIK, UBE2Q1, TMEM120B, TTC39B, XKR7, NFE2L1, ASB2, INSM2, MYO1H, ANKRD24, PTGES, SLCO3A1, GOLGB1, KIAA2013, RCOR2, DERL1, KLC2, E2F2,
PPP1R14B, CELSR3, MAPRE3, FAM131C, AKTIP, CABCOCO1, DOK5, MARCO, PDE9A, TAB2, POLR2E, MYOM3, DLG2, PACSIN1, CNOT10, SMTN, MIR129-2, GABRB3, CPN1, FLNB, UNC93A, SULF2, ARHGAP35, LEFTY2, DRD1,
LPCAT3, RFX8, OCIAD2, PLPPR1, TNR, RBFA, ZBTB43, DTD2, CD2, TMOD3, ADRA1A, UBXN10, POU6F1, C9orf152, SCARB2, DHX40, PACRG, TEX101, H1-1, CXCR1, ARHGEF3, ATCAY, SNORA24, CLEC2L, KLF14,
PRKCZ, TMEM217, GTF3A, LETMD1, KIAA1328, COX10, OPA3, IRX2, SEC22A, HADHA, CSTF1, PHLDB3, NOS1, PIK3R5, ETS2, FER, CLPB, DDX52, CLVS1, C16orf95, ENPP7, GCC1, TUBB, UCHL5, SEC23A,
VPS26C, ETNK1, ELK3, RWDD3, GRIK5, VAMP3, ERICH4, HHEX, FAM13C, LGI1, THOP1, SLC30A1, KLHL38, NDUFB4, E2F7, UQCC6, SLC10A7, HOMER3, ACVRL1, TMEM256, ACSL6, MIR708, ZBTB8A, CYTH1, SLC39A3,
KDM4C, GRPEL2, NINJ2, RNF220, UNC79, CADPS, ZNF710, LRTM2, ADGRG1, TSPAN33, SPATA21, NUP210, WWC1, TCF7, IZUMO2, CCND1, CCDC40, WDR7, IQSEC3, ALG10B, DMRTC2, FBLL1, ZNF280B, CPNE5, C1QA,
MYT1, SNX4, SPNS3, SMIM23, GFRA1, CNEP1R1, VSTM2B, KLK14, NDFIP1, PLCE1, MBL2, DCTN2, COL26A1, CCNQP1, FAM216B, ZFP2, ZNF260, NDUFS7, RTEL1, EPM2A, ZNF706, MRPS5, ATRNL1, HCRT, NRARP,
TTI1, NODAL, NR5A2, GPR137C, SDHAF4, NIBAN2, HOXA1, LCOR, PSMB7, IGF2BP3, TESMIN, MCL1, PAK1IP1, MAPKBP1, CCL2, NAGPA, GLS2, AP3B2, HAS3, NR4A1, NARS2, NPTX1, ADRA2C, DISP3, FGF4,
PCLO, GABBR2, KRT86, MFAP5, TIMCC, PTMS, PTPRF, NOP14, NEDD4L, CUX2, MAP2K5, TPK1, SNCB, AMBP, TREM2, AZIN1, CLIP3, CENPS, TTLL12, CA4, GSTP1, RABAC1, MGA, ELMO1, KCTD15,
VSIG10, EID2, KIF14, FAM167A, MTERF4, PAQR8, A4GALT, SLC52A3, BMPR1B, KCNE2, NPM1, B4GALNT4, JAK3, NPR1, GASK1B, SH2B2, PSMB2, LARP1, RAI1, ABHD2, MIR150, RLBP1, TMEM44, AFMID, KHDRBS1,
SNORA26, JUP, ST8SIA2, XXYLT1, KIRREL2, PEF1, PITPNA, SPRING1, PCDH8, EDEM1, OAS2, TP73, AIPL1, ZDHHC22, IER5, FGD5, KIAA0753, TMEM131L, BCL9, SGSM2, TIMP3, FOXD3, DBH, SLC8A2, ADGRA2,
TNNT1, PPP4R1, NUP42, HYCC2, MTCL2, PHTF2, SERPINA1, ROBO1, RREB1, RTBDN, MAD1L1, MYBPC3, FBXW11, YBEY, SLCO5A1, CDKN1A, FAM43B, PIK3C3, PSMD12, SULT4A1, INSYN2B, NID2, EGR4, S100A7A, SP1,
NDUFAF4, DNAH2, GDAP1, DSTN, ARMC9, ST6GALNAC5, SKA1, DACT1, CYP26C1, QRFP, GKN1, SALL4, CLEC11A, TMEM50A, MIR130A, HMGA1, ZBTB45, TRIM25, PSME3, SEC14L1, HESX1, SLC32A1, CCL17, RND3, SNX18,
ESD, GTPBP3, GRB10, RBFOX3, KCNA3, ACP7, GPR6, CIPC, TBX6, COL6A6, ATF7IP, ANO1, CIRBP, SMG6, BASP1, OMA1, SLC1A5, EZR, PCDHGB7, EML2, DNMT3L, C8orf82, TRIM72, PGRMC2, FBXO28,
PRUNE2, KIF27, DENND5B, ENSA, GOLGA7B, BAK1, IL17D, KRTDAP, HPX, AP1M1, BCL7A, HES7, GRIK3, SLC35B4, PURA, SUSD6, ST3GAL6, ABCC12, RNU12, LHFPL4, RAPGEFL1, EPAS1, PPM1B, MTF1, NECTIN1,
SLIT1, SYT9, RANBP6, BRINP1, CHST9, COX20, PTCH1, RBAK, CDC42EP5, SERTAD4, PSIP1, LYPD5, EXOC4, MEIS2, TMEM35B, EXTL3, H1-5, SPOP, MIB2, ENC1, SCG2, SMIM14, TMEM220, VWA5B1, TOR1AIP2,
ASB17, FAM107B, XBP1, ACP6, HNRNPD, PADI3, SSR3, RAPGEF4, PPP1R9B, CDKN2B, CTDSP1, SLC67A1, CAMTA1, YIF1A, KSR1, TBC1D30, BICDL1, SLC17A6, LSM14A, HRH2, MBOAT2, GUCY2D, ANKS6, CELF4, PLPP3,
ATP9A, PPP1R1A, GPAT2, FUT9, DYM, SEZ6, KIF1A, SNX25, CAPNS1, CCND2, CCNE1, MGAT3, PIK3AP1, PLXNB2, GGNBP1, ZNF365, MED4, GPBP1, CD320, MFNG, GPS2, MGARP, MRM2, DCAF11, PLXDC1,
TNRC18, RNF112, TIAM2, DCTN6, RARG, LRRC25, RHEBL1, RAB2B, SNRPE, ZNF217, POM121L12, PTPN11, KIF26A, LRRC4, INSYN2A, ARID3A, AKAP13, INTS1, PADI1, GOT2, CCKAR, TRIM9, ATP2B4, SRC, CSNK1E,
AP4E1, KCNIP1, CEP55, RXFP2, GRAMD1A, RUMY1, EHMT1, ZFYVE27, SUDS3, USP5, ZFPM1, ATP5MC3, RUSC2, DIAPH3, DARS1, KIFAP3, RND2, ACTL6B, UTP25, YWHAZ, OR1D2, IPO5, RAMP2, LRRC20, WHRN,
PXMP4, SNORD70, CFAP70, RELL1, GPX7, PALM2AKAP2, GLRB, CTDSP2, TM9SF3, TRMT6, BARHL2, DNAH8, MDGA1, SLC4A3, HS3ST2, ZPBP2, MELK, KCNAB2, CCN2, ODAD4, MIR192, STMN2, SHISA7, HMGCS2, NOL11,
TMCC2, SEZ6L2, DAO, SYCP2, SPDL1, CXXC5, GPR4, QKI, CPD, GTF2IRD1, ARHGAP27, FBXO2, CYTH4, PTHLH, TM9SF4, SGTA, PIK3CG, PRPSAP1, SOX4, BOK, PCCA, AP3B1, RPAP3, DGKZ, SYN2,
PCSK6, GAS2L3, HSBP1, ELFN1, KAZN, TBC1D14, TFAP2A, CDK9, MAP2K2, TMEM201, CHST3, MTMR12, TMCO5A, TLDC2, TCP11L2, EIF3I, TDRP, TMEM247, CDC123, CFAP276, BANF2, DYTN, AMER3, ANKRD37, KCNK6,
COQ8A, CNN2, SLC35D4, SLC37A1, ITPR3, SPATA18, CCDC184, GJB3, CACNG2, DISP2, MED13L, GOLGA7, SIX6, TPD52, SEMA4D, TMPRSS11A, FOXP1, GLP1R, POLR3GL, CIAO2A, NCLN, ZNF770, SHE, CBX5, MVB12B,
TOB1, METTL16, SKOR2, SEC31A, ITGA9, ZNF691, LAMA2, NAA25, PTPRVP, MZT1, RFC5, TMC7, RNF130, SNAPC3, NCOA7, CRIP2, INF2, AP2A1, TMEM121B, CARTPT, CENPV, VPREB1, RALB, SENP3, MRM3,
WDFY3, TLCD1, FAM110D, GADD45B, KCTD1, NUFIP1, EGLN3, RTF1, PP2D1, HSPA5, TCF19, SEC23IP, LYSMD3, ATP8B3, NCOA3, BORCS6, SMPDL3B, CREB3L3, RGS8, CCDC47, CD300A, MRTO4, RNH1, ZNF638, UNC119B,
TDH, SPTLC3, PHYH, MEI1, RGS6, LRIT2, ELOB, COCH, UBE2K, MRPL52, KCNG1, GPR158, INO80C, RIMS4, TMEM106A, IGFBP4, TBATA, ADCY5, ZEB1, LIMK1, NEFH, SPOCK1, LEMD3, BIRC6, MICAL1,
TNS3, TRARG1, GPX5, NRTN, ADAMTS14, HRK, LYRM7, PRF1, YPEL2, REEP3, SCNN1A, COMMD7, KCNJ6, TUBA1A, JAM2, LRP3, ACCS, BPIFB4, GPAM, SCNN1G, MIR205, ZDHHC12, CAND2, GRIN2C, ZNF644,
SGK1, SLC13A3, YIPF5, TASP1, CAMK2G, PPTC7, ROPN1, HECTD2, EIPR1, GNG4, RPS21, PSMF1, DLGAP4, METRN, ZBTB41, SLC35G6, MYL9, PSMA6, ARAP2, VAPA, PHF21B, NECAP1, HLA-A, NABP1, ATXN7L1,
MMP19, RAD51, GABRG2, CYBRD1, SLC8B1, BTBD18, KCNK12, ZNF442, ERC2, KRTAP10-7, ATF7IP2, TEX44, DSCC1, MLF1, ZNF646, FOXO6, VIP, SMARCAL1, PITPNM2, KCTD7, INHBC, PTCH2, DNPEP, CDH9, POPDC1,
SPECC1L, PIK3IP1, C14orf93, SLC5A3, ONECUT2, RPL38, PRMT8, MVK, SYT7, ADGRD1, PRPF18, ZNF385A, PLCH2, SNCG, CIROZ, JSRP1, RBX1, HIPK4, GADD45A, RCAN2, PAX4, SCARNA17, CHGB, MMP28, HES1,
CEP19, ARL5C, CHMP5, KDM4A, S1PR1, DDX6, NAGLU, IRF5, BCAM, GAK, RPL5, TUBE1, ATL2, MIR145, PRAP1, DAP, LYNX1, ITSN2, MEX3B, SLC38A4, BMP7, AAAS, COMTD1, DENND2C, TOR1B,
N4BP2, MAPK8IP2, ADAMTS4, DNAJC18, ADCYAP1, TOM1L2, SYT3, RUNDC3A, IFFO1, PHYKPL, HGH1, PLXNA4, BRMS1L, TENM4, TMEM115, PPCS, GPR68, TBX3, CACNA2D4, OXA1L, DEGS2, ATF4, SNAP25, NPHP4, PANK3,
PTK2B, MTA3, FAM8A1, RUNX3, ATP8B2, PREX1, L3MBTL2, PITX3, ZC3H12A, PSMD3, NMNAT2, ZAR1L, SOBP, BRK1, PPM1A, CCDC60, VGLL4, TSHZ3, SRRM3, ATP6V1D, BTRC, WNT4, NXPH3, TOP2B, ID1,
MIER3, IRAG2, LMO2, POLR2B, CIT, LFNG, ZFR, INSM1, CHP1, CDC42SE2
